# hsa-miR-2355-3p

Organism: Homo sapiens
Source: Harmonizome dataset TargetScan Predicted Nonconserved microRNA Targets
Set type: microRNA
Association: target gene-microRNA associations predicted using nonconserved miRNA seed sequences
Measurement: association by computational motif search

Genes (353):
KLK7, SCGB3A2, C1orf141, ACTN1, CNBD2, TFAP2D, ATP6V0A2, KLRK1, SC5D, PLCB1, ZCCHC14, PPIL3, GPX8, ST6GALNAC5, PDK3, BTF3L4, MAPK6, LANCL3, KLRC4-KLRK1, GBP7, SERTM1, GPR6, RASGRP1, TAS2R7, DCHS2,
NUCLEOLIN, CFAP58, ZNF692, ZNF596, PRSS35, NAA11, TADA2A, CZIB, IL1RAP, NMNAT1, DOC2A, GTF2A2, COLQ, ZXDA, WDR55, DSCC1, KLHL4, TMA16, TRIM49D1, CNRIP1, TRIM49D2, UNC5C, ACADL, VLDLR, PALM2AKAP2,
GRIP1, WDR1, LILRB4, TRIOBP, RGS16, TRIM49C, STK38L, SLC6A20, EFNA2, INSC, TRIM49, HORMAD1, TRIM48, SETBP1, HAS3, PLEKHA3, ANKRD66, UCHL5, RDH16, POLR3GL, CLDN16, PLCH1, CAPN2, XRCC4, ARHGEF5,
ZNF322P1, ZNF235, TIMELESS, TMEM9B, CCDC107, RHBDL2, ARHGEF28, ATP10D, CNGB3, CLEC12B, ZNF322, CHURC1, OBI1, TCEAL1, MRPS18C, SPIN4, GGPS1, PRDM7, ECHDC3, DGKQ, COMP, GNG2, PDHB, C10orf88, PFDN1,
CAND2, ROR1, ZNF554, PLG, LIPA, MEGF11, ABCC4, LRCH1, FKBP14, TRMT10B, MBNL1, TMEM132D, GOLM2, ZBTB2, SYT9, OR2C3, APOL2, SLC25A17, ZBED2, COL10A1, SPAG11B, ERG, SERPINB8, EBF2, UNC13B,
PRLHR, COBLL1, RAB27A, MED11, INPP5E, SPAG11A, TICAM1, COQ7, BBOF1, GCSAML, SNCA, TEX56P, SARS2, ULK3, TSPAN5, MAGI2, OCA2, DCAF8, LAMA4, SH3GLB1, ING1, SUMO2, GOLPH3L, TMEM196, REN,
JPH2, OR12D3, RNFT2, NEK4, SLC25A53, GFPT2, ST8SIA1, GASK1A, FGF11, IL7, BET1L, RDX, C10orf55, NVL, KRT71, RAB42, S100PBP, LINC02898, ZNF623, RAD54L2, ANKS1B, TGS1, MXI1, SKAP2, FAM20B,
VARS2, FBN1, MTRNR2L7, FAXDC2, CHMP6, NUDT16, SERPINB13, RASGEF1C, RSBN1, BCCIP, C1QTNF3, APOL1, CGGBP1, GFOD1, SLC66A3, EP400, MYO1E, PTPRB, SRR, TENM3, PDE11A, GOPC, BOD1L1, PSD4, KAT2B,
FLT1, FAM3D, FBXO40, ABCC6, TAPT1, ASB4, PRPH, MND1, MIGA1, CP, C2CD2, RFXAP, C1QTNF1, BBS12, RRP8, TMTC3, FAM120A2P, SH2B3, CHCHD1, MST1, UBXN2B, STN1, SEZ6L2, IL17D, KIF24,
PITHD1, THY1, PCDH20, LYPLAL1, JCAD, IRS1, RAPGEF6, PDCD11, CTTNBP2, PANK3, PDE1A, MAPK9, ANPEP, CPLX4, UGT2B11, MYADM, CD34, MAP3K6, FOXE1, PSTPIP2, CCDC191, TAF4, GON4L, SPAG8, ANKRD55,
YPEL4, FASTKD4, DOK2, CLTRN, SRGAP1, MED18, ZNF716, PPM1E, CYP19A1, CD27, ADGRL3, TENM2, TNFSF14, RP1, RANBP6, ITGB8, CRIM1, VPS36, DDI1, CCDC34, ADAMTSL1, VPS13C, SLC17A6, SYNJ2, UBA5,
CDKN2C, EID1, SCNN1A, ATM, MKX, WTIP, SLFN11, ENPP1, EIF1AD, SUFU, MACF1, RSL1D1, DUSP16, NIM1K, FAM81A, STAT5B, SLCO1B3, ZBTB24, EPRS1, VIPR2, ATP2B3, C14orf119, MOSMO, EHF, KLHL14,
ZFP36L1, ZNF829, BCAS2, ARHGAP17, TRDMT1, MTRNR2L4, DLG3, ELOVL7, HSF1, CHM, COX15, CAPN14, KNTC1, VIRMA, CERT1, KCTD21, GLRB, ZNF20, PRTFDC1, SSBP1, ZNF275, MMP25, FMO2, DLG2, SDAD1,
ECT2L, MYRIP, SAMD9, PDE10A, SIAH3, PLPPR4, CACYBP, KLK15, FAM218A, CRY1, SERTAD4, ZIK1, ZCCHC7, PRMT6, PPM1B, UBXN4, CBX3, WNK1, CRYBG1, SFXN3, MYCT1, ONECUT2, EIF5, BOLL, BDKRB2,
DYRK2, ENDOD1, TM4SF20

Link: http://www.targetscan.org/cgi-bin/targetscan/vert_70/targetscan.cgi?mirg=hsa-miR-2355-3p
